GO term: lactose biosynthetic process
Species: Canis lupus familiaris
Database: Gene Ontology annotations
Description: The chemical reactions and pathways resulting in the formation of lactose, the disaccharide galactopyranosyl-glucose.
Identifier: GO:0005989
Synonyms: lactose anabolism; lactose biosynthesis; lactose formation; lactose synthesis
Parent terms: is a lactose metabolic process; is a disaccharide biosynthetic process
Aspect: biological process
Evidence codes: IEA electronic annotation

Genes annotated directly (1):
- LALBA (lactalbumin alpha): involved in, IEA
